neurotransmitter receptor transport, endosome to postsynaptic membrane
Gallus gallus, Gene Ontology annotations

The directed movement of neurotransmitter receptor from the postsynaptic endosome to the postsynaptic membrane in transport vesicles.

Identifier: GO:0098887
Parent terms: is a neurotransmitter receptor transport to postsynaptic membrane; is a neurotransmitter receptor transport, endosome to plasma membrane
Aspect: biological process
Evidence codes: IBA biological aspect of ancestor; IEA electronic annotation

Genes annotated directly (2):
- VPS35 (VPS35 retromer complex component): involved in, IEA
- NSG1 (neuronal vesicle trafficking associated 1): involved in, IEA

Genes annotated directly: involved in, IBA (5):
- GRIP1 (glutamate receptor interacting protein 1)
- GRIP2 (glutamate receptor interacting protein 2)
- LRRC7 (leucine rich repeat containing 7)
- RAB11A (RAB11A, member RAS oncogene family)
- SCRIB (scribble planar cell polarity protein)
